Transcription factor: NR3C1 (nuclear receptor subfamily 3 group C member 1)
Species: Homo sapiens
Database: ChEA3 tissue library, endocrine glands
Content: genes co-expressed with the factor in samples of this tissue

Co-expressed genes (300):
SPAG9, HIVEP2, USP24, NOTCH2, RNF169, LNPEP, UHRF2, PPP1R15B, RELL1, NBPF19, SMCHD1, CDK14, RGPD8, ZNF805, TYRO3P, ZNF460, TMEM14EP, PTAR1, ZBTB33, H1-4, NUP98, ATP2B1, ERBIN, SMG1, LARP1B,
FEM1B, USP37, FAT1, PURB, KLHL28, HMCN1, PWWP2A, FNDC3B, FRYL, MFAP3, PPP1R12A, RP11-75A9.3, EMC1, ZNF800, ZBTB6, ZNF644, INO80, MAPK6P3, ATXN1, MAP3K4, KLHL11, ATP11B, ARHGAP5, ZSWIM6, UBE3A,
DIS3, NOTCH2NLA, FHIP1A, RTTN, CHD8, RBM15, PTBP3, BACH1, LTN1, FEM1C, RP11-160A9.3, RLIM, ANKRD28, SP4, NBPF9, GLIS3, SOS2, EXOC8, ESYT2, LYST, BRWD3, MID1, LIN54, CELF1, MDN1,
ELL2, TRAPPC10, SCAF8, REV3L, SYNJ1, TTI1, FOXJ3, MRPS30, KDM7A, GLI3, SH3RF1, REST, MBNL1, PHB1P12, ZNF17, SLK, MAPK6, FBXO32, MAML2, CHD1, SLC39A14, MALT1, GS1-165B14.2, PALM2AKAP2, ZBTB10,
TRIO, TPBG, OSBPL8, UBE4A, ANKRD27, RP11-225N10.3, MTOR, FAT4, SP1, DPYD, UBA6, XIAP, HNRNPA1P68, CPD, CDK13, RP11-406H23.5, AL109923.1, TNPO1, CEP350, MAP4K5, ZNF146, TAS2R18P, RBM27, ZNF407, RPRD1B,
H1-2, FERMT2, AC092881.1, RP11-451F14.1, KMT2A, TFPI, CRYZP1, AGPAT4, SFT2D2, PALS1, DYRK1A, RABGAP1, H2AC16, KDM6A, PDHA1P1, GCNT7, GNA13, TRPC4, ZNF417, ANKIB1, CLTC, NBPF10, H2BC17, ANKRD17, RAD17P2,
BIRC6, RP11-123C21.3, RP11-601H16.1, CBL, TNC, JAK1, RPS6KA3, ADAM17, TRRAP, OMG, ITCH, SLC4A7, FER, EPHA5, MCL1, H2BP1, RIMBP3C, AHR, NPAT, RP11-673D15.9, RPL7P21, ZKSCAN8, DIDO1, HECTD1, CCNT1,
JMJD1C, TMPPE, FOXO3, ZNF398, ALMS1, RBM12, MMP16, ZNF697, SOCS6, TIPARP, UBA2, KRT18P57, FAM241A, CEP72, RP1-224A6.8, ZBTB34, BRAF, CLDND1, H2AC6, GOLGA4, MFHAS1, NUFIP2, ZXDA, RP11-1070B7.3, ANKRD50,
IPO7, H2AC11, NRBF2P5, MON2, TUT7, ZBED6, CDKL2, HNRNPA1P49, PLEKHA8, MORC3, STON2, RALGAPA1P1, ZNF808, POLHP1, H2AC7, H3C3, CTBP2P8, RP4-814D15.1, MAGEA3, DYRK3, H2BC5, SEC24D, TENT5A, RP11-665C16.1, RP11-114M5.1,
MED13L, ZNF441, ICE1, NBPF14, SP3, USP9X, TRIM37, RP11-393I2.2, COX6A1P2, RICTOR, MSL2, NUP153, H2AC15, RPL41P2, RANBP2, H2BC4, VEZF1, RIF1, DENND4C, PIK3R4, ZBTB26, SMG1P3, COQ10BP2, ZNF782, RP11-812I20.2,
RBM33, H3C7, HNRNPA1P29, NEDD4, CCNH, SHOC2, VENTXP3, H2AC13, SEC24B, SLC19A2, ZNF75BP, PIKFYVE, LIN7C, NUP133, ELF2, HBP1, EXT2, PTPRK, ITPRID2, BICRAL, WDR36, NR1D2, IQGAP1, RP11-63K6.1, ZBTB11,
SMG1P1, DHX8, ARRDC3, LEMD3, LPXN, ZNF627, SNTB2, MAP3K2, F3, CTDSPL2, H4C4, SLC38A1, TMPRSS15, KANSL1, MYSM1, SNX18P10, RCOR1, RP11-673D15.8, RIC1, DPY19L2P1, RAB8B, ZNF281, H4C3, TAF4B, H2AC14
